# gastrointestinal lymphoma

Organism: Drosophila melanogaster
Source: Alliance of Genome Resources disease annotations
Evidence codes: IEA electronic annotation

Associated genes (1):
- trr (trithorax-related): marker via orthology, IEA based on KMT2D (Hsa)

Identifier: DOID:903
Parent terms: is a lymphoma; is a gastrointestinal system cancer
